maturity-onset diabetes of the young type 9
Homo sapiens, GenCC gene-disease validity submissions

Identifier: MONDO:0012818

Genes (1):
- PAX4 (paired box 4): limited (unknown, Labcorp Genetics (formerly Invitae)) PMID:17426099 PMID:21263211
